# protein localization to meiotic spindle midzone

Organism: Mus musculus
Source: Gene Ontology annotations
Aspect: biological process
Evidence codes: IMP mutant phenotype

A process in which a protein is transported to, or maintained in, a location within a meiotic spindle midzone.

Genes annotated directly (1):
- Ttk (Ttk protein kinase): acts upstream of or within, IMP (occurs in oocyte; happens during female meiosis I; has input Aurkc) PMID:21558374

Identifier: GO:1903096
Synonyms: protein localisation in meiotic spindle midzone; protein localisation to meiotic spindle midzone; protein localization in meiotic spindle midzone
Parent terms: is a protein localization to meiotic spindle
